# E2F5 (E2F transcription factor 5)

Organism: Homo sapiens
Source: ChEA3 tissue library, upper GI
Content: genes co-expressed with the factor in samples of this tissue

Co-expressed genes (300):
RP11-163E9.1, NBDY, CNBD2, CSPG5, TBX19, PEX5L, RP11-762I7.5, ZNF662, ZNF382, SNTG2, BBS2, CNTNAP3P1, RPL36AP10, RP11-824M15.3, OR7E101P, MYH4, RARS1P1, NKAPP1, ZC3H6, SIGLEC16, KIF25, RP11-235E17.2, LGALSL, CCNG1, GCNT2,
PADI4, RP3-337H4.6, RP11-744K17.8, SLC25A31, AC104076.2, PNLIPRP2, RP11-109L13.1, SFTPD, RP11-569A2.2, OR51E2, C4orf51, FLAD1, RPL7AP10, RP11-771F20.1, OR8B5P, SRRM4, AC133965.1, PIGC, IGSF22, STYXL1, SDAD1, ABCD4, TMEM260, MPHOSPH10, RHOU,
CREB3L2, HDHD2, PIANP, GABPA, RP11-254A17.1, NANOGNB, APC, INO80C, PHACTR3, PPIAL4D, NECAP1, PRR22, ZFAND1, MOCS2, RP11-474G23.1, CALN1, TANGO2, OR2A4, RP11-460N11.2, CPNE8, RP11-266L9.4, SLC9C2, RRP1, RP11-364L4.1, CLEC4M,
RPSAP26, ZDHHC23, CTC-512J14.5, ASCL1, ZDHHC11B, OCIAD2, MAGED4B, RP11-582E3.4, MTRNR2L7, ELP3, ABHD10, NIM1K, RP11-574F21.3, KRTCAP3, SLC10A1, NPM1P24, PEX1, RP11-452D2.2, BCRP2, PNOC, ZNF396, MORC1, ZCWPW2, PRR18, EXOSC4,
RAB33A, ARRDC3, BRSK2, KMT2E, RPSAP15, RP11-456P18.2, PLPPR5, HSF2, COA4, ACOXL, SNAP25, SLC5A7, TMEM70, GASK1A, C6orf163, RP11-351E7.2, SLC25A45, PRPF3, EIF2B4, ITPRIPL1, RIMS4, IKBIP, OSGIN2, RP11-130L8.3, VASH1,
RP11-203F10.6, VDAC2, TMEM25, CTD-2248H3.1, RP11-147I3.1, NUDC, ATP6V0D2, RP11-463J7.3, KLHDC9, ACSF3, IL27RA, MIR1915HG, RP11-365F18.3, SLC44A3, PTPN5, TEX264, ABCF2, RP5-988G15.1, NDUFA7, GLIPR1L2, RPSAP53, FOXO1, RPSAP61, SEPTIN6, GALNS,
RP11-329N22.2, METTL3, TSSK3, RP11-142L4.3, RPL12P24, MYO5BP3, GOLGA2P9, COP1P1, PHC1, LRRC37A12P, KCTD9P5, RRN3, RPL23AP91, CYP51A1P2, C1QTNF8, RPL21P2, ATP5PF, KLF3P1, RP11-57C19.6, PTPRN2, RP1-140J1.4, RPL7P17, AC017078.1, RP11-454H13.1, SEC14L1P1,
FDX2, PIH1D1, RP11-346D6.4, VN1R31P, PHB1P7, CTC-550B14.1, C18orf54, GNRH1, PHETA1, RPS26P4, ZNF704, PNPLA1, CLIC6, ZNF454, STXBP1, CA8, RP11-401N16.2, CTB-2L9.1, TMED1, SLCO1B7, GPR37L1, TRDMT1, MRPL58, RPL7AP23, GRM8,
PRDM11, MTND4P9, UBL7, RPL35P5, RPL7P22, MYEF2, AGBL4, OTUD4P1, RAB3A, EEF2KMT, MRPL20P1, RND2, VWC2L, DHRS1, RP11-353H3.1, AC016712.1, SYT17, NDUFAF8, TECPR1, MTA3, CLVS2, HERC2P4, SVOP, HLTF, ENTPD3,
GPR12, TIMM8A, AC068522.4, CADM1, BEX1, SPRED1, STPG4, KCNIP2, MLLT11, RP11-5O23.1, NELL2, TNFSF15, CROCCP3, NME6, DPY19L2P2, MMP19, RPL10P14, C1GALT1, POGLUT2P1, RPL35AP, FAM163A, ANKS1B, ATP5MFP3, ZPLD1, NNAT,
MRPL11, THOC2, CALHM3, FBRSL1, ZNF443, AP003068.18, PEX39, TMA16P2, ARL8A, RP11-777B9.4, CALCB, ARGLU1, TAC3, MCRIP2, SYT1, HSD17B8, P2RX2, UGT8, RP11-64D22.1, MRPS7, PIN4, FAXC, RP11-1275J23.3, RP11-357G3.2, ZNF784,
NOL4, ZFHX2, ZNF461, BAD, PAFAH1B2, ARL9, RPL38, METTL26, RPL21P33, ZNF735, RP11-3L10.3, THTPA, AKAP11, DLX1, RP11-365H23.1, GPRASP2, RP11-574M7.1, RPL3L, SERTAD3, ADAT1, RPS27L, HMGA1P3, DCTN6, ANKRD17, SOST
